IRAK4 (interleukin 1 receptor associated kinase 4)
Homo sapiens, KEA3, PIPs library

Content: binding partners predicted by PIPs

Interacting proteins (13):
- LRRC8D (leucine rich repeat containing 8 VRAC subunit D)
- NLRP12 (NLR family pyrin domain containing 12)
- TLR4 (toll like receptor 4)
- RUFY1 (RUN and FYVE domain containing 1)
- FADD (Fas associated via death domain)
- RIPK2 (receptor interacting serine/threonine kinase 2)
- IRAK3 (interleukin 1 receptor associated kinase 3)
- RNF130 (ring finger protein 130)
- TLR2 (toll like receptor 2)
- TLR7 (toll like receptor 7)
- TLR5 (toll like receptor 5)
- TLR3 (toll like receptor 3)
- TLR10 (toll like receptor 10)
